Organism: Mus musculus
Source: CellMarker 2.0
Tissue: Primary visual cortex
Condition: normal

Marker genes (1):
- Trpc6 (transient receptor potential cation channel, subfamily C, member 6): experiment (PMID 35063073)

Cell type: B cell, Primary visual cortex
Cell Ontology: CL:0000236
Papers: Vision-dependent specification of cell types and function in the developing cortex. Cell 2022 (PMID 35063073)
